# supramolecular fiber organization

Organism: Mus musculus
Source: miEAA, miRPathDB GO Biological process mature

microRNAs (6):
- mmu-miR-142a-5p
- mmu-miR-466o-5p
- mmu-miR-466b-5p
- mmu-miR-466c-5p
- mmu-miR-501-5p
- mmu-miR-1306-5p
